CBX1 (chromobox 1) (part 3 of 4)
Homo sapiens, GTRD 20.06

Method: at least one ChIP-seq meta-cluster of the factor in the promoter, -1000 to +100 bp from the transcription start site

Bound genes, continued:
AC103952.1, ZMPSTE24, DEPP1, PFKM, FKBP14, DLX6, CENPT, AL031432.3, ENSG00000213160, SHFL, ENSG00000267278, SLF2, TRIM8, CTSV, CISD1, LSM10, CTBP2, RRAD, CYP27A1, SLC35B4, SCAMP3, CTPS1, SLC25A44, WDR70, ENSG00000272980,
WDR81, MRPS35, PPIL6, SNX30, PLEKHO2, SRSF2, ENSG00000233058, DHDH, YTHDF3, MED15P9, IFT25, SFPQ, ZNF738, FAM133B, GLUD1P3, AL022313.2, GFPT2, ATP6V1G2-DDX39B, CCT8, GOT2, NEAT1, FSIP2, FOXA3, MTRFR, AC012506.2,
MRFAP1L2, NFRKB, YAF2, PTTG1IP, PLAU, SNRPG, HADHB, ACTR1B, MPHOSPH9, CGB1, HSDL2, MCM8, ENSG00000270344, TRIM5, DPY19L2P3, SSR1, RN7SL2, NSMCE4A, SEMA3B, SLFN13, PKP4-AS1, ZNF460-AS1, TRA2B, SYP, KIF2A,
BRF2, AC126773.6, AURKB, GZF1, COMMD10, AL023881.1, AHNAK, SETBP1, RBM27-POU4F3, ENSG00000230138, SLC34A1, NUP153, ENSG00000275674, E4F1, ENSG00000248925, LRATD1, ACTR10, UROD, KRR1, SBF1, ENSG00000272679, ENSG00000253720, RAB14, RBMS1, WDR25,
DGKH, NHERF1, NEK9, CHST12, P2RX4, EMC3, RACK1, RTEL1, ZSCAN16-AS1, SNORD26, EXTL3-AS1, C8orf88, KCTD9, SEC14L5, CLIC4, BTG2-DT, LIG3, EEF1A1P23, CKLF-CMTM1, AC098614.1, NUDT21, LSM4, ENSG00000224032, SMCO4, PIK3CA-DT,
ITPR1-DT, SAR1A, SAMD11, MAK16, FBH1, ICAM1, SLU7, AL354813.1, MRPS23, LINC01124, YAE1-DT, HFM1, TRIM35, AL450468.2, LRBA, SNHG4, UGT2B10, ENSG00000245552, RAB24, DCAF5, NICN1, EIF2D, ENSG00000269038, PIP4P2, SNRPD1,
ENSG00000224505, INSR, CISD2, PRKAB1-AS1, CPB2-AS1, GAS2L3, ACTN2, CCT2, ENSG00000271853, ENSG00000258677, ENSG00000279901, ENSG00000254427, ENSG00000259350, FBXL8, LUZP1, SUCLA2, ATF3, SLC31A2, FIBP, KDM1A, AP000692.2, RWDD2A, CISD3, BIRC2, AC073842.2,
ARSB, SERAC1, LRP10, BDP1, SLC25A4, ERC1, TWSG1-DT, CALB1, KCNH2, IDH1-AS1, OPLAH, THUMPD3, CALR3, FAM131A, HEATR1, PTPRA, LARGE1, TMEM170A, RGS9, AP3S2, ACBD3, TEDC1, MIR7157, NDUFA3, AGK,
ITFG1, PPP3CC, AC007250.1, RNF130, MAPK1, TPR, ACO1, PCMTD2, HELZ, AC008897.2, KLHL12, FKTN, FAM76A, UBE2Q1, ID3, SIVA1, RBL1, KLF2P2, DYM, TUT1, ZBTB20, LMNB2, C17orf75, ACSL6-AS1, SNX33,
RBX1, HSPBAP1, RTKN, FKBP1A, TBC1D15, ENSG00000249141, ZFTRAF1, AC092807.3, MYOM3, LETM1, TREX2, ANAPC5, TAF9B, ZNF326, LNCOC1, ENSG00000273184, PSMB4, LINC02475, MIR153-1, TPM3, NCF4, PHF14, CILP2, ZNF598, ZNF142,
CCDC162P, RNU6-1237P, DRG2, COX11, DTD1, FBXO44, SENP5, SNRNP70, ENSG00000274798, ZNF692, LOC105372253, UBE2G1, CLDN11, TOMM20, ENSG00000267552, HAX1, NFYA, PITPNM1, JAK2, ZNF485, POLI, NEDD1, FPGT-TNNI3K, MAP4K3, SELPLG,
ISOC1, FKBP4, ZKSCAN5, TMEM131L, ENSG00000271380, RNVU1-2A, ACAP1, GABARAP, KASH5, C7orf57, NKAPD1, PROX1-AS1, ENSG00000181135, DOK4, MYG1, KIF21A, MKLN1-AS, RALB, SNORD45C, ZCWPW2, SNAP23, LINC00216, LYRM1, KLF6, SNORA16A,
ZNF713, FYCO1, CDR2, HUS1, RWDD3-DT, LINC02453, PLIN4, C3orf80, AAK1, HMOX1, DENND6B, PHAF1, USB1, AC016257.1, AC134682.1, CU104787.1, FCER2, GPD2, DDX11L5, DEPDC1B, RN7SL3, VEZT, SH3GLB1, PHF12, FBXO48,
CPNE5, ATF5, CRLF3, MRPS18A, SFR1, TJP1, ERLIN2, APBA3, N4BP2L1, GIN1, CT45A1, PTEN, ENSG00000236617, ZDHHC18, PXN-AS1, CDC123, CEP20, AC022364.1, C5orf24, TMEM91, RASSF4, TNFRSF10A, PFN4, ENSG00000283515, SON,
INTS10, LOC124902453, ANXA5, MRPL10, ASGR1, NAXD, C10orf88, TDRD3, MC5R, ZFAS1, ATXN2, LINC01503, EIF5A2, WDHD1, TKT, METAP1D, RANBP2, CDIP1, ACACA, CEP126, PMPCB, KMT5B, C1orf167, DCP1A, RAB3IP,
C1orf220, PRDM10, ZNF205, UBA2, REL-DT, RIC8A, ENSG00000273217, ZBTB37, IL6R, ITGB1-DT, MAP1LC3B, STRIP2, TBX15, RGS3, METRNL, ARID1B, ATF4, DOP1B, PLSCR2, NDST1, TMEM250, IMMP2L, AF213884.3, BCS1L, AC090844.2,
RAD1, SNORD48, ANKRD46, MYH9-DT, MOB3A, ENSG00000260493, ZFYVE9, NAE1, ENSG00000263551, F11R, OSBPL3, CBX2, LEPR, STC2, CCDC167, ZNF692-DT, PHC3, TIMM8A, NMRK1, SNORD25, SEH1L, TP53I11, EPM2A, H2BC4, PCBP1,
SPIN4, COMT, CCZ1, S100A11, SAMM50, TLE5, ENSG00000259132, CSTF2, LCDR, NFYC, DGKZ, ELOVL2-AS1, MYCBP2, PSMD1, ANKRD37, ENKUR, PHF7, UTRN, CLTCL1, AC025766.1, STX16, GDF9, AKR1B1, SENP6, SOCS5,
ENSG00000282996, NUDT1, GLIPR1L1, MRPS10, LOC105377134, PPIP5K2, ELAVL1, ERI2, TTC9C, AC092071.1, ATP6AP1, RN7SL521P, OPRK1, RGMB-AS1, KMT2A, AATBC, GABPB2, PASK, NXF1, MTF1, MIR145, RWDD4, ENSG00000255966, RUSC1, HINT1,
SLC60A2, GDE1, TMPO-AS1, QPCTL, CDK9, TGFBI, NKIRAS1, THAP6, CAT, PTK7, CBFA2T2, RPL37, RPLP2, ANKRD60, CIPC, AL132857.1, PRMT9, PLCXD2, ERCC4, SELENBP1, GPAM, TRMU, ZFAND6, TBX1, BICD2,
NDFIP1, TRADD, YTHDC1, CEMIP2, FGFR4, BUD13-DT, STIM1, FASTKD3, ACER2, TERC, ZMAT3, NEGR1, TEP1, IRS2, RMP24, AGXT, RLIM, PLA2G12A, PRMT6, ENSG00000256566, PPM1B, DEGS1, DCTN4, DCP1B, ENSG00000280132,
SH3GL1, SKIL, CCNB1, FAM151B-DT, DECR1, CENPBD1P, ANKRD65, ACADSB, SYT17, TAP2, PTPRG, CLPP, RNU6-1195P, LINC02321, ZNF77, BORCS8, IGHMBP2, PXK, ENSG00000250222, MAPKAP1, TFE3, STK24, SNHG11, ZNF263, ALKBH4,
ZNF35, LOC105369728, TSLIG3B, PAQR4, CABLES2, MAFTRR, ZDHHC17, PGGT1B, EPRS1, PSMA7, TMEM30A-DT, SELENOF, ZFPL1, TDRD7, FARSA, BCAP31, HDAC5, WDR35, NUDC, CHFR, CTSL, ANKRD42-DT, TXNRD2, ZNF221, CCT7,
IDH3G, LIN9, LBR, LIAS, SNAP47, METTL21A, ZBTB14, AP5B1, GOPC, ENSG00000139323, ENSG00000176222, NIT1, ENSG00000224897, DNM2, URAHP, HNF4A, ENSG00000197912, WDFY1, SYNJ1, B4GAT1, C2orf68, CFAP52, AC120498.9, TMC8, SLC38A7,
CEBPA, LINC02953, ENSG00000259685, ENSG00000261002, EPB41, ALDH3B1, CCSER2, CSTPP1, NGLY1, ZBTB41, LIMS1, CLN5, GINS1, TSPAN17, STK26, MGME1, RESP18, SATB2, SELENOW, ENSG00000225446, AC125494.1, TCAP, Z99572.1, MAPKAPK3, MIR5708,
KRT18, SLC35A5, LRRC51, CENPF, GASK1B-AS1, CTSH, TTC14-DT, LRRC37A5P, PTPA, FAM138E, HTR5A, LINC02125, MCM5, PDCL2, MYRF, RPS29, MTRF1L, TAF8, CCDC88C, ZNF572, PARP10, CFL1P1, THRB, RAP1B, FLJ30679,
UNC93B1, XTBD1, RLN3, ENSG00000111850, ENSG00000214999, ZNF681, TXNDC17, ABITRAM, SNRPB, BCL7C, CHURC1-FNTB, ENSG00000272677, ENSG00000272459, IDUA, PPP2CB, AC005785.1, CDCA4, ATP5PD, MAGI1, ACADM, RNU5B-1, AOX1, ENSG00000236153, SORBS1, TMEM132D-AS1,
RILP, SUCLA2-AS1, LRWD1, APOL2, HMGB1, GLMN, ATP7B, PIK3IP1, ALDH1A2, FLYWCH2, AK6, FAM228B, SLC35F5, GCAT, FTH1, HOXA4, CENPQ, ENSG00000250644, ZC3H6, GPR107, ZNF581, COG3, H4C16, BKGD, TMEM170B,
LOC105371083, ZNRD2, DSN1, RPL10, NPAS2, TOM1, ENSG00000272192, CP, PIGB, SLBP, TRAPPC3, ENSG00000186301, RPP30, NUP42, INKA2, CLCN2, LOC105377261, UPF1, MMS22L, EMC8, LINC00958, C3orf52, ENSG00000255568, DNAI1, C2orf69,
COPS3, ENSG00000203761, ZNF674-AS1, ENSG00000250349, CNGB1, CAPRIN1, FRA10AC1, PDIA4, TBK1, DQX1, PTPN4, ADO, GEMIN6, KIF18A, ENSG00000280671, WDR59, TRMT61B, JMJD7, CMTM7, ZNF317, DNAAF1, BTBD1, ZNF639, REEP5, SRP68,
DHX33, SAMD3, AC010319.3, LINC02614, AL109945.1, SLC9A1, RALGDS, USP8, RALGAPA1, LINC02583, STAM, NRBF2, ZCWPW1, USP46-DT, PAIP1, PSTK, VARS1, SAFB, ENSG00000254497, AL136376.1, FNIP2, CAPZA2, GTF2H4, ENSG00000273269, MAP2K2,
DGCR8, ZFHX3, DHCR24, OBSCN-AS1, RDH11, ZDHHC24, UXT, NUSAP1, LINC02872, TNRC18, GGT7, NAPG, KCTD19, CACYBP, PDGFD, ZNF879, GTF3C4, PRECSIT, PGK1, ELOVL1, ENSG00000215154, BCAP29, ENSG00000256028, RNF11, ARHGEF11,
EP300, SMPD4, CNOT11, NEIL2, C12orf43, ATP5MF, AP3D1, DPH6-DT, AC008734.2, AEBP2, DHX8, DIAPH3, UBE4A, R3HDML-AS1, NFYB, ENSG00000260057, OLFM1, AKAP2, COA6-AS1, GCNT1, BIVM, NDUFA7, RSRC1, SMARCC2, GSE1,
UTP3, MZT1, PDS5A, BORA, SNORD49A, SEC23B, LMO7, STAG1-DT, RTN4R, GTF3A, TIGD7, ENSG00000258474, ENSG00000228323, MTARC2, MAP3K13, ENSG00000273654, RPL39L, METTL3, DNAJB4, ACVR1C, C2CD2, CMAS, FPGT, ENSG00000124593, ENSG00000272967,
PARGP1, PCBP2, PSIP1, RCBTB1, KIF2C, ZBTB39, CORO1A, ZHX1-C8orf76, AL034428.1, USP21, KCNQ1OT1, AC021549.1, C1RL, OAZ1, ENSG00000244560, GATA3-AS1, XRCC3, STX4, GABRB3, FRS2, MDH1B, WDR90, ENSG00000261420, DPH6, CWC15,
RSPH1-DT, TOMM5, CIP2A, PPP4R4, ENSG00000240429, DCAKD, ENSG00000215878, IL12A-AS1, RPS16, FMC1-LUC7L2, IDE, CLTA, HNRNPH3, MIR4500HG, F5, DGKQ, NACC2, CLCC1, SLC5A3, HJV, RPS4Y1, MFGE8, RNU5D-1, DDX24, HMGCS1,
RADIL, TIGD6, MIR6860, RNF43, VPS13B, ENSG00000277524, CTNS, ATIC, ENSG00000251298, ENSG00000236852, PITRM1, LINC01194, TASOR2, INHBE, CCT4, SLTM, SNX6, ATXN7L3B, AC003102.1, AC022509.4, ENSG00000271099, RBM33-DT, GALNT1, EFNA1, PAK2,
GSDMD, PRKDC, FGFR1, BLTP1, ARL5A, TM9SF2, ENSG00000227038, PGS1, USP53, ENSG00000279742, LYST, KRT10, PSMA3-AS1, RAB11FIP1, CCDC97, ERBIN, SDHAF1, PECR, MTUS1-DT, TAOK1, AF111167.1, AP003419.3, NRSN2, DICER1, SULT6B1,
USPL1, CTSC, UBE2V2, LRRC23, HCG15, SENP8, CDC73, LINC01409, CDC37, TRMT9B, TYMS, CACUL1, LAMP2, RC3H1, TOMM20L, AL139286.2, PARK7, EFTUD2, PDCL, SNORA14B, SH3RF2, METTL25, CEBPA-DT, INO80B, ZNF200,
CTTN, RPIA, ENSG00000239969, MIMS1, NXT2, SYCE2, ARHGEF17-AS1, PSMA5, LRR1, LOC101928087, SMG7-AS1, AGFG1, RAB4B, H2BC17, SRP9, CBX4, SDF4, DKFZP434A062, NUP54, SDHAF2, SBDSP1, ASPHD1, CSTF3-DT, ZNF121, DCAF4L2,
EMSY, CD99, OBI1, CTNND1, AC016405.2, ENSG00000250159, FDXACB1, SMAD4, RMND1, ECI1, LINC02372, PTGES3, PRKN, RAN, SUPT6H, PCNP, ASTN2, ABRAXAS2, COX7B, ZBTB34, ENSG00000234629, EIF2AK3-DT, IFRD2, LPGAT1-AS1, HERC5,
DOCK8, DLG5, ENSG00000231188, RNU4ATAC, TEX9, SULT1A1, BCL2L13, PSME3, PHLDA2, ANO10, EIF4EBP1, ENSG00000255234, FRMD3, MATN1-AS1, ENSG00000235214, LOC101928565, DIS3L, ZNF701, LOC100128362, RRP8, ITPK1, ACAA1, RBM45, ASPH, SLC1A4,
RND2, ZNF431, SERPINA1, C16orf95-DT, HPF1, TEX14, E2F3, SLC2A13, CEACAM1, TTPAL, ENSG00000272721, CHORDC1, NOP10, ALKBH8, INPPL1, Z98752.4, NAMPT, SCAND3-AS1, EPC1, DCAF8, TRMT10C, SLC25A5-AS1, ETF1, MRPL22, TNS4,
ATG10, CPB2, AC245052.1, PSMC1, RPS20, RHOBTB2-AS1, ENSG00000233396, B3GNT2, ENSG00000260702, TFIP11, DRC10, AL020997.2, TCIRG1, KCNJ11, COQ3, SH2B3, FBN3, TGS1, ENSG00000236519, CSRNP1, VPS45, PITX1, SUGP2, ENSG00000233203, LOC124900245,
DDX59, MRPL15, PDE7A, ENSG00000228293, RNU6-8, SERTAD3-AS1, SNRPA, THOC2, FBXW4, ITGA9-AS1, ZNF528-AS1, CEACAM19, WASHC3, TMEM98, ZNF225-AS1, MGRN1, ENSG00000256500, SUB1, CCDC137, ACTN1, PIM3, SUGT1P4-STRA6LP-CCDC180, FAM110A, ENSG00000261886, AFF4-DT,
UBE3D, ENSG00000283627, TMEM42, ELK4, RNU1-1, USP2, SRGAP1, MIRLET7I, VPS18, USO1, HSPA1A, SOX9, IPO13, MRPL35, MT1G, REL, UBE2Q2P1, POLR2L, GTF2F2, CALM2, H2AC12, PDXP-DT, XRRA1, SPATS2L, EFL1,
GATC, STAU2, KDM5B, SMARCA2, ENSG00000259753, ERCC6L2, MAGOH, NAA50P2, MFAP3, UBXN8, AC013546.1, ENSG00000255073, TWSG1, CCDC102B, PHF20, FAH, GSTO1, ITM2B, TBC1D14, MIR191, ZNF184, EDARADD, MKRN1, NDOR1, ZNF410,
CEP85L, GTPBP3, CHCHD7, CPSF4, AL138762.1, CD27-AS1, PACC1, CCDC22, NIBAN2, SMIM14, RPL36AL, AC073508.3, R3HCC1, GPX4, ARMC10, SUMO3, KAT8, MOB4, ENSG00000274430, TEN1-CDK3, APBA1, ABHD13, WHSC1L2P, MRNIP-DT, AC016773.1,
H2AC25, DENND4B, ZHX1, NEK4, CARHSP1, RASA1, TASP1, ENSG00000233797, PRH1-PRR4, SNORD43, ENSG00000236352, MAST2, FBXO42, ARHGEF25, ENSG00000272762, CSF3R, POLE2, SREBF1, ENSG00000232504, GLI2, FAM151B, ZNF134, SCAND3, ATP2A3, PPP1R10,
KIF18B, ACY1, NOS3, AC040914.1, SMIM20, ENSG00000267191, AP001189.5, C4orf33, ENSG00000267110, QTRT2, ATP6V0CP3, CDKN2B, SH3YL1, ACOX1, CCDC43, UHRF2, PUSL1, STAT1, VEGFA, SAE1, TMCO1, ACER3, DYNC1I2, SCAF8, COX8A,
MCM9, CDC42, ENSG00000267036, PCBP4, AC254629.1, GP9, SNORD13, HSPB9, LINC01779, WASF2, GUSBP11, PTPN18, ENSG00000264538, ZFAND1, APH1B, ENTPD6, MMD, PARP1, USP45, HDAC4, IPO9, FBXO34-AS1, ANXA2R, ELL, ENSG00000228903,
RFC4, NFKB1, TRBV14, ENSG00000233246, NAT9, GRIFIN, KHSRP, MAGOH-DT, DNAJA2-DT, NECAP1, PRADC1, ENSG00000258633, NRXN2, PSPH, NSMCE1-DT, GTF2IRD1P1, AC092143.2, NDUFV2, CYBA, EPHB4, CIZ1, CCDC86, MFF, H3-3B, FBXO24,
PRR3, ACOT8, SCAND1, GBA2, AC024651.2, UBE2I, TM9SF1, AC012358.3, ENSG00000230091, SLC71A3P, YARS1, MIR760, ENSG00000198211, RPL23A, CDYL-AS1, EIF2B4, HDHD2, DET1, SNORD59A, PTPMT1, FMNL2, ANKLE2, ENSG00000260519, MIR4727, NUDT12,
ZNF451, AL161785.3, DBI, C1RL-AS1, GASK1B, DELE1, GRIN3B, PTGR2, NR0B2, NT5C, PSMD11, SLC17A9, NCBP3, ENSG00000231920, PPIF, NKAPP1, TTLL12, CDCA7, AL008718.2, RBM3, ZDHHC1, AC034102.6, TADA1, DDX55, AC011815.1,
TCAIM, TMPO, ENSG00000227540, RAD51, CIAO3, ENSG00000214908, RC3H1-DT, SLC25A20, MPP1, AC009570.1, PA2G4, ENSG00000272969, IFT140, ANKMY2, HNRNPA2B1, C11orf98, SQLE-DT, CHKB-DT, CANX, PLPP3, RNF144A, EXOSC3, ZNF335, AL592295.4, DCAF13,
RPL27, SLC25A12, CYP3A5, LIME1, ATP13A4, KAZALD1, CCDC87, ACTN3, CAMKK1, CFAP20, BTK, DIP2B, ATXN1L, SPOCD1, TAB3, HERC6, LHFPL5, PALB2, PSCA, KAT6B, UICLM, SRCAP, PIGL, SLC35A3, APAF1,
TTC22, MTHFS, XPNPEP3, SDC1, POFUT1, HARS1, NCK1-DT, RPS10-NUDT3, ST13, ENSG00000249673, FAM135A, PLEKHA1, ZNF629, LOC124904613, NPM1, NUDT6, PYCR2, FBXO7, VANGL2, YDJC, PTCD1, NDUFAF3, HSPE1-MOB4, DHRS7B, ADGRB3,
BFAR, KIRREL3, MFSD1, PDE11A, RPL26L1-AS1, ENSG00000226933, CENPH, UNKL, AC068987.2, ASPSCR1, DDX11L2, TMEM192, CARD19, ZNF8-ERVK3-1, SOD1, L3HYPDH, ZNF426, LOC100288637, AP4E1, DNMT3A, AC243571.2, REEP2, CEP350, SLC36A1, ENSG00000212978,
AP4M1, IRF7, CTSD, ENSG00000214857, NAA60, CDCA5, APLP2, ENSG00000248503, L3MBTL1, ENSG00000267334, TRMT112, NOXA1, ZNF300, STMN1, BOD1L1, WDR13, APOB, TIMMDC1, GALNT7-DT, OTOP2, PGBD4, H2AC7, FBXO9, DNAAF8, RAB32,
CSK, GAS5, FSIP1, DYNLT1, AC006116.6, ENSG00000230558, BMP1, ENSG00000204685, ENSG00000280530, MS4A3, AC135048.3, NFAT5, AL392172.1, LOC124904917, POLR3G, CHRNB1, PRC1, ENSG00000262304, MINDY3, UBE3B, DDX39B-AS1, POM121, OCRL, RPAP3, RBBP5,
ENSG00000273734, ANKFY1, CCNG1, ZNF408, ENSG00000226864, TMEM9B, AC110769.2, HES1, ENSG00000250634, AIP, RNVU1-28, FABP5, S1PR2, ENSG00000227398, RNVU1-2, MAML1, AC084018.1, IL18R1, IFTAP, ZNF443, LRRFIP2, LINC01275, RCC2-AS1, ZNF417, RAB20,
ISL2, LOC105369167, H2BC11, DUSP11, ATP6V0D1, GPR3, AL132711.1, MIR210HG, ENSG00000261423, DAB2IP, LINC00327, IMP4, PNPLA6, SPEF1, C18orf54, AC114401.1, ENSG00000270332, ENSG00000271119, NET1, ENSG00000235910, SAV1, NLRX1, ENSG00000269859, CDC25B, FBXO2,
ASB16-AS1, FDPS, SLC17A5, ZNF747-DT, RASIP1, RASGRP2, EHBP1, ACIN1, RPGR, ENSG00000249345, CRIPT, EZH2, EIF1AD, MARCHF10, YIPF2, ENSG00000196295, ENSG00000233352, ENSG00000156273, CHMP1B, ZNF625, ENSG00000236514, AC002310.4, PHF2, EFNA3, COMMD6,
PTAR1, ALDH4A1, PPP2R5B, SCN3A, DUS1L, LINC03011, ARID4B, AL161937.1, BRPF1, AC074389.3, MTHFD2L, PLK3, KPTN, ENSG00000158169, ZSCAN12, AC074327.1, MAX, HIRA, ALG2, AC025048.1, DENND5A, TRIM61, SPMIP6, EMC6, ISY1,
MTMR9, ENSG00000282988, AC120024.1, TOM1L1, LOC730668, RNA5SP174, GADD45A, RPS6KB1, ZNF487, SNX12, LRRC58, SSC4D, OGT, RNF187, EXO1, AC010487.3, CDIPT, ENSG00000272663, METAP2, DEPDC7, POLR2J, RYK, ENSG00000282278, ZDHHC20, SNORD95,
MIR1915HG, ZNF833P, MRPL47, ZDHHC8BP, MBD4, GRB2, LYSET, ATP6V0C, KPNB1-DT, SNRPC, TTC12, STRADA, ZCCHC7, SUPT20H, TMF1, PDRG1, MTLN, NUDT3, CAPS, CLUHP3, ENSG00000226212, ENSG00000270607, ANPEP, ZNF524, PRDM2,
SNHG5, NCAPH2, TTC32, AC004771.3, AC097532.2, ENSG00000253669, ATP6V1C1, TWF2-DT, ZC3H13, GRSF1, TMEM217, CCNK, CFAP298-TCP10L, PRKCH, RNFT1, USP19, CDK4, TAF1A, PRDX5, SDAD1, BMP2K-DT, BICRAL, HSP90AB1, HBP1, AL136301.1,
MTX3, ENSG00000256206, POLK, HSPA6, PPP3R1, SLC38A4-AS1, ARAF, ERRFI1, TEFM, SNORD12C, GAL, TRIP13, HAVCR2, TNFRSF10B, ENSG00000251569, STMP1, KBTBD6, CAPN15, KIF20A, PCNA, CGRRF1, MRRF, AGPAT1, SMDT1, PURG,
ENSG00000258446, SCAPER, AL451085.1, ENSG00000278144, AK1, DMGDH, ZNF675, COL16A1, VMA21, SLC25A28, DRC7, ENSG00000268267, ENSG00000279879, ACYP1, GNL3, RPL37A-DT, ENSG00000273674, ENY2, NADSYN1, NBN, FAM107B, ENSG00000277108, CHN2, NEDD4, AP005262.2,
UBP1, GCFC2, ABHD14A-ACY1, HDHD3, ENSG00000258325, PDP2, ZNF875, MTHFR, GPATCH3, UBE2B, CACNA1I, LOC100652758, CAMK2D, PGP, SNX19, C9orf78, ENSG00000233720, ADAP2, APEH, TMEM79, RGP1, TMEM41B, ATP2A2, JRKL, SLC33A2,
RPL22, PLGRKT, ATP5F1B, ENO1, MINCR, SAMD13, UBE2N, ZER1, CBX3, AL049597.2, ENSG00000246250, GAPDH, SLC39A10, ECD, FLT3LG, LINC02980, LSS, TGOLN2, NXPE3, MANSC1, ARHGAP21, SLC6A6, PHYHIPL, FAM149B1, LCA5L,
TMEM33, YAE1, ZC3H7A, ALDH5A1, ENSG00000226747, MXD1, SNORD84, ZNF24, RNU11, GUF1, VAV1, UIMC1, LINC01270, ZYG11B, CLBA1, SNORD42B, TIMM10B, ENSG00000200084, BNIP3L, SEPTIN9-DT, RBM43, DYRK3, CDKN3, ENSG00000144455, RAD51-AS1,
HSD11B1-AS1, DPM1, GOLGA7, ZGPAT, NOP16, AC004875.1, ZNF354B, CHM, LINC00680, ANG, RPL32, NEIL3, HNRNPD, ENSG00000275646, KGD4, VPS37C, AC034102.3, POLA2, ENSG00000262660, SNX8, ALDH1L2, PPP6R1, PDE6D, CIROZ, MRPS31P5,
TADA3, LOC124900275, GRINA, SIAH1, ZNF112, MAT2A, ENSG00000256377, DDX52, RCE1, ENSG00000248235, ENSG00000232098, KLF2-DT, NETO2, ZNF254, RIOX1, SIAE, BTF3L4, TSSC4, NOXO1, ENSG00000272921, ABCE1, WAPL, USP46, ENSG00000279744, CLSPN,
BCAT2, ZNF780B, MEG3, COPB1, NRIP3-DT, HMGN3, AVL9, STOML1, BBS10, SEPTIN7, ENSG00000279453, HECTD3, CRKL, MRGBP, ENSG00000176912, DDX11L17, COPA, TEAD4, ALG10B, AL137060.3, H3C13, USP22, INTS6-AS1, MEST, COPZ1,
GABPA, ZNF702P, UBQLN2, AC008667.4, TNFRSF19, MIR3188, MIR2113HG, CAST, AP1AR, MIR7-3, MAPK3, MRPS6, RFC2, ACSF3, ZNF488, SLC2A9, CCAR2, SMARCD2, TBL1XR1, DESI2, STIMATE, TMEM64, CDADC1, TRUB1, AC233992.3,
PAAF1, ENSG00000223799, NDEL1, SYNE1, ENSG00000234350, LINC02882, PTPN6, CCDC8, CEBPZOS, ENSG00000248092, ZBTB17, SOX9-AS1, OPA1, KIAA0232, NCEH1, ENSG00000259709, RIC8B, ENSG00000229582, REXO4, PRICKLE1, ENSG00000264187, TBCEL, ANXA4, TNRC6C-AS1, SYCE3,
AL031274.1, SNAI2, GSN, PPP1R7, MED22, KCTD20, EXOC7, UNC45A, PEPD, RASAL2-AS1, MED23, AP001363.2, RANBP6, NCBP1, ENSG00000268230, CD63-AS1, NUCB2, PRKAB1, ENSG00000278050, PTK2, ICMT, MTNAP1, MAN2B2, IRAK1BP1, MAD1L1,
DGLUCY, EFHC1, LOC105369885, SLC35B3, ZNF714, RPP14, UACA, AL353732.1, MORF4L2, TMEM230, ZNF268, SH2B2, SPDL1, SCAMP4, THTPA, AASDHPPT, HSPA14, ZFP90, GLB1, SETD9, GEMIN2, PGLS, PDXDC2P-NPIPB14P, PHOSPHO2, PCNX1,
TCP11L1, KDM4A, BCL7B, AC092117.1, HSD17B1-AS1, FMO5, CHAC2, EPG5, SIK2, FRS3, AL132712.1, AC134349.1, ZBED5, ZCCHC14, MBNL3, ENSG00000215447, UPP1, PSMD9, LOC124907725, PRAP1, ARB2A, ZEB2, ENSG00000260526, SFT2D2, CCL20,
NCOA2, KDM7A, HAUS4, SLC18B1, GDNF, SPRY1, KCTD2, ENSG00000273341, HSD11B1L, ENSG00000271443, TEX30, DNAAF19, ENSG00000235354, ENSG00000253552, KIAA1671, HMGXB3, GNB1-DT, TIMCC, RPS27A, GADD45B, SLC25A35, PFKFB4, PATL2, ENSG00000273998, HACD2,
BPHL, TNPO1, MIS12, UQCRFS1-DT, C9, TRIM68, PIKFYVE, LOC124904154, ZNF593, INO80C, F10, NEMF, C19orf47, PPA1, C19orf12, MYL12A, CCNY, SKP1, NDUFS6, LAS1L, COMMD4, SNIP1, PLPPR2, IRAG1-AS1, RIC1,
PPP1R15A, KMT2D, ENSG00000140650, RBM4B, TBCD, NOVA1, ENSG00000229947, CNOT9, RPSAP31, EXOG, CARD11, XXYLT1, METTL8, LRRC20, HSPA5, POLD1, CGB2, HES6, SYBU, GBA1, TMEM168, BARD1, CPNE7, ENSG00000204055, PRPF3,
TIA1, NFKBIZ, AC009961.1, HAGH, RNF227, ECHDC1, TMEM237, PARVB, DCAF12, CREM, MIR4525, NBAS, ENSG00000229666, FYTTD1, DYNLT2, ZC3H11A, FADS1, AGFG2, SPTAN1, KDM5D, ESRP2, TRIO, TMEM259, ATP1A1, LIMA1,
AL158847.1, ZNF286B, IPO9-AS1, DCUN1D5, RNU2-63P, ZSCAN30, ADNP, C1QBP, URGCP, ENSG00000277602, RCC1L, CELF5, AC068724.1, TPRN, RNF216P1, MEMO1, POMT1, RARA, ENSG00000182814, KMT2B, CD55, E2F6, ARHGAP26, TENT5A, LINC01623,
AC005229.4, ASCC1, LPIN2, LINC01128, BRAF, HM13-AS1, MDC1, ZIC2, MCM4, PDHX, TPRG1, KHNYN, CUL5, ZNF8, DYNC1LI1, MRM2, STAT3, ENSG00000224418, AC091045.1, ST3GAL2, CCPG1, TMC4, PIH1D1, WDR82, MAPDA,
MCMBP, CTSB, DNAJC2, AC093424.1, RAB33B-AS1, OGFOD2, ENSG00000268784, C9orf43, ERCC3, SLC35D1, PITHD1, TMEM255A, AGO3, BICD1, PELATON, ZBTB43, MYCL-AS1, PISD, SERPINF1, GTF2B, VIRMA, ROR1, CENPV, ARMC9, S100A16,
NT5DC3, GAK, ERCC6L2-AS1, ZNF586, PCCB, PSMB1, DCAF11, CACNB1, ZNF540, FYRD1, AC134772.1, TTC5, RNF217-AS1, STK38, OTULIN-DT, TLK1, AC016738.1, U8, CXADR, BECN1, NATD1, RHBDD3, FLRT3, MRPL48, ORAI1,
OSBPL11, HHEX, KLRG1, IL17D, SLC25A38, HCG18, SNORD115-3, ENSG00000237004, LRRC40, C5orf22, FBXL13, NIPA1, NDUFV1, DONSON, FAM131B-AS2, PCTP, ANTKMT, ENSG00000258924, ARMC6, PMS2P4, AC051619.8, SEC62, SAC3D1, GARRE1, RBM26,
RRAGC-DT, ENSG00000255182, MAEA, AC017100.1, XKR4-AS1, STAG1, ARHGAP11B-DT, CASP3, SIKE1, ENSG00000223734, LINC01929, CFAP410, HPS4, TRIQK, AC015802.4, PKIG, HSD17B8, NUDT16L1, SLC25A10, CENPI, GTPBP4, CDIPTOSP, PRPS2, PGBD2, EP400P1,
ATP6V0E1, FAM217B, LINC02175, FKBP2, CRAT, SYNGR2, MFSD11, LSM8, ENSG00000260742, AQR, VPS9D1-AS1, EXD3, P3H2-AS1, INSIG1, DLST, TMEM161B-DT, MIR3613, CTR9, SQLE, SF3B1, TICRR, ARHGAP17, DZIP3, HEMK2, SURF1,
ANKRD13C-DT, CPT2, SVIL-AS1, MYH10, PELP1, LRP6, ZNF717, CARMIL2, TOP1, TRIM47, ZNF813, DHRS4, DOP1A, CASP9, SIGLEC6, TM9SF4, VPS50, AC073896.4, FAHD2A, AL592494.2, SLC25A23, ENSG00000238287, B4GALNT1, CPQ, CPNE1,
BAIAP2, CREG1, MAFK, MTRES1, PPARGC1B, ZNF791, ENSG00000269476, NMD3, HMCES, PLD2, MVD, MRPS28, TRBV8-1, ZNF271P, SRRM3, ZNF285, COL4A3, VPS37D, SLC7A6, APMAP, TP53TG1, GALK2, NCAPD3, PSMF1, ENSG00000258311,
ENSG00000269533, TET3, ENSG00000256594, SNHG29, GLI1, CLDN7, COPB2-DT, OS9, RNU1-67P, POLG2, RTL10, MAST1, MRPL52, SLC7A5P1, CALM1, RPL17-C18orf32, ZNF432, ENSG00000283590, KANSL1L, MYO9A, GALNT12, MAPKBP1, SLC66A1, HIGD1A, SNHG3,
RAB33B, CD101-AS1, NSD2, LGALS1, FABP1, MAML3, POLR2H, MTPAP, SYNE4, CWC25, GRPEL2, C1orf35, NUP50, KIZ, ENSG00000279691, EARS2, LINC01606, KPNA3, PTTG1, CYP2R1, LINC02525, WDR36, SMCR8, RSRP1, SEPTIN8,
ENSG00000273004, SPG11, CLIC1, RBM15, GCC2-AS1, LINC02609, MYDGF, PRKAG1, PIGBOS1, UGCG, IFITM9P, SLC39A7, ZNF280B, SIAH2, C1GALT1C1L, PITPNA-AS1, PCSK6, RLF, LINC02613, HELB, ANKRD20A5P, KCTD13, ENSG00000271741, PEX14, GRN,
HADHA, RPS21, EPPK1, EME1, SERPINF2, ZNF311, POM121C, TRPM4, RTF2, C8orf76, PIAS2, EMG1, NCAPG, ECT2, IST1, QSER1, ABCD1, LATS1, HASPIN, RPS27, RNA5SP21, SNRPA1, NSG2, RASSF3-AS1, MIR1915,
METTL26, PPP4R3A, SNHG7, ANXA2, NOX5, CHD7, ENSG00000272869, CCNC, AL353771.1, GCLC, RPS28, MIR4522, ENSG00000266575, ELOVL7, H1-9P, MISFA, ELAC2, ENSG00000273015, USP47, CLDN14-AS1, MICB, VCPKMT, ENSG00000280987, C4orf46, PTPN1,
MAP2, TMEM242, ENSG00000234233, LARP4B, HNF4G, ENSG00000258628, C14orf93, STPG1, AC078850.2, ZNF580, TPRKB, DNAJC21, RAB2A, RASGEF1C, FSCN1, NCBP2, UBE2L3, MIEF1, SF3B6, UQCR10, KIAA0040, RAD52, ABHD2, FAM13A, STK16,
AVEN, CLASP1, ANLN, CCDC24, ENSG00000260000, SEC23A, PRMT5-DT, TNFRSF25, ZBTB22, BLOC1S1, ENSG00000229766, RABGAP1L, GDAP1, EFHD2, HGSNAT, IFI30, SCOC, ADGRL1-AS1, MLF1, ENSG00000265257, LLPH-DT, DDIT3, PDCD2, RAET1K, EZR,
UGGT2, ZNF43, VRK2, ENSG00000141979, BX323046.1, CEP76, MARK4, FOXRED2, TUFT1, FAM120AOS, TATDN1, STARD4, AC005342.1, LOC124903629, NACC1, AC064836.3, SETD5, COBLL1, ARL6IP1, PALM, CCDC152, TMCO6, ENSG00000280040, EOLA1, RPS19BP1
